Organism: Homo sapiens
Source: Enrichr library CellMarker 2024
Set type: marker genes of a cell type
Resource: http://bio-bigdata.hrbmu.edu.cn/CellMarker/

Genes (40):
LHX9, HCN1, GABRB2, GLIS3, FOXD2, TCEANC2, GAD2, CSN2, GNAO1, ZNF662, MX1, PTPN13, ADAMTS16, KIF1A, KCNQ2, HTR1D, TMEM201, CCDC146, FADS1, SV2B, COL9A3, AMER3, EZH1, ZNF23, EPHA10,
LAMA1, GET1, SRPX2, CC2D2A, CIP2A, BANK1, BCAT2, CHM, EVC2, OGFRL1, ZNF385B, CACNB4, KCNT2, POU2AF1, SYT16

Set: Secretory Progenitor Cell Small Intestine Human
